GO term: erythrocyte development
Species: Bos taurus
Database: Gene Ontology annotations
Description: The process whose specific outcome is the progression of an erythrocyte over time, from its formation to the mature structure.
Identifier: GO:0048821
Synonyms: RBC development; red blood cell development
Parent terms: is a myeloid cell development; part of erythrocyte differentiation
Child terms with annotated genes: erythrocyte maturation (5); enucleate erythrocyte development (2); nucleate erythrocyte development (1)
Aspect: biological process
Evidence codes: IBA biological aspect of ancestor; IEA electronic annotation; ISS sequence or structural similarity

Genes annotated directly (3):
- BCL6 (BCL6 transcription repressor): involved in, ISS PMID:15661395
- DMTN (dematin actin binding protein): involved in, ISS; IEA
- MED1 (mediator complex subunit 1): involved in, ISS; IEA

Genes annotated directly: involved in, IEA (5):
- NCKAP1L (NCK associated protein 1 like)
- GATA1 (GATA binding protein 1)
- LYAR (Ly1 antibody reactive)
- SH2B3 (SH2B adaptor protein 3)
- ABCB10 (ATP binding cassette subfamily B member 10)

Genes annotated directly: involved in, IBA (10):
E1BAP8, HBA, HBB, HBE1, HBE2, HBE4, HBG, HBM, HBZ, LOC107131172

Further genes annotated to more specific terms (6):
HEATR3 G6PD BAP1 SMIM1 NEMP1 PLEK2
